MKNK1-AS1 (Homo sapiens): relations recorded in curated interaction databases

MKNK1-AS1 interacts with TRIM25 (BioGRID) [PMID 29117863].